# Lymphocyte, Urine

Organism: Homo sapiens
Source: CellMarker 2.0
Tissue: Urine
Condition: normal

Marker genes (1):
- CD79: experiment (PMID 33531352)

Cell Ontology: CL:0000542
Papers: Urinary Single-Cell Profiling Captures the Cellular Diversity of the Kidney. Journal of the American Society of Nephrology : JASN 2021 (PMID 33531352)
